# rho

Organism: Homo sapiens
Source: Harmonizome dataset Phosphosite Textmining Biological Term Annotations
Set type: biological term
Association: protein-biological term associations by occurrence of biological term in abstracts of publications describing phosphosite on protein
Measurement: association by text-mining

rhodopsin. Retinitis pigmentosa is an inherited progressive disease which is a major cause of blindness in western communities. It can be inherited as an autosomal dominant, autosomal recessive, or X-linked recessive disorder. In the autosomal dominant form,which comprises about 25% of total cases, approximately 30% of families have mutations in the gene encoding the rod photoreceptor-specific protein rhodopsin. This is the transmembrane protein which, when photoexcited, initiates the visual transduction cascade. Defects in this gene are also one of the causes of congenital stationary night blindness. [provided by RefSeq, Jul 2008] (NCBI Entrez Gene Database, 6010)

Genes (152):
ACP1, ADD1, AKAP13, AKT1, ANXA1, ARAP3, ARHGAP31, ARHGAP33, ARHGAP35, ARHGAP5, ARHGDIA, ARHGDIB, ARHGEF2, ARHGEF7, AURKA, BAD, BCL2, CALD1, CAV1, CBL, CDC42, CDK5, CDKN1B, CFL1, CHN2,
CLDN5, CREB1, CRYAB, CTNND1, CTTN, DAPK3, DEF6, DIAPH1, DLC1, DOCK6, DOCK7, DPYSL2, DSTN, ECT2, EGFR, ELK1, EPHA3, ERBB2, EZR, F11R, FHOD1, FLT3, FOXO1, FOXO3, GABRB1,
GABRG2, GEM, GFAP, GIT1, GNA13, GNG12, GRK1, GSK3A, GSK3B, ICAM1, IRS1, ITGB2, ITGB3, JUN, KALRN, KCNK3, LIMK1, LIMK2, MAGI1, MAP2K1, MAP2K7, MAP3K11, MAPK1, MAPK10, MAPK14,
MAPK3, MAPK8, MAPK9, MAPT, MSN, MTOR, MYL12B, MYL9, MYLK, NET1, NGEF, NGFR, NOS3, NPM1, NTRK2, OCLN, PAK1, PAK3, PAK4, PAK5, PARVA, PDGFRB, PGAM1, PKN1, PKN2,
PLCG1, PLK1, PLXNB1, PPP1R12A, PPP1R14A, PPP1R1B, PRKCZ, PRKD3, PTEN, PTK2, PTK2B, PTPRE, PXN, RAC1, RACGAP1, RAF1, RDX, RELA, RHO, RHOA, RHOQ, RHOU, RND3, ROCK2, RPS6,
RPS6KA1, RPS6KB1, RUNX2, SDCBP, SGK1, SH3GL2, SHC1, SOX9, SRC, SRF, STAT3, STAT5A, STAT5B, SWAP70, THEMIS2, TIAM1, TIAM2, TNNT2, TRIO, VASP, VAV1, VAV2, VAV3, VIM, WASL,
YAP1, ZAP70
